# ATF6-mediated unfolded protein response

Organism: Homo sapiens
Source: Harmonizome dataset GO Biological Process Annotations 2023
Set type: biological process
Association: gene-biological process associations from curated gene annotations
Measurement: association by literature curation

Genes (7):
ATF6, ATF6B, CREBZF, DDIT3, MBTPS1, MBTPS2, XBP1

Link: http://amigo.geneontology.org/amigo/term/GO_0036500
